Set: SMAD5
Species: Homo sapiens
Database: Harmonizome dataset JASPAR Predicted Human Transcription Factor Targets 2025
Description: SMAD family member 5. The protein encoded by this gene is involved in the transforming growth factor beta signaling pathway that results in an inhibition of the proliferation of hematopoietic progenitor cells. The encoded protein is activated by bone morphogenetic proteins type 1 receptor kinase, and may be involved in cancer. Alternative splicing results in multiple transcript variants. [provided by RefSeq, Feb 2014] (NCBI Entrez Gene Database, 4090)
Link: https://ncbi.nlm.nih.gov/gene/4090
Set type: transcription factor
Association: target gene-transcription factor associations predicted using known transcription factor binding site motifs
Measurement: association by computational motif search

Genes (888):
SLC39A13-AS1, CSF2RA, H4C15, CDC42EP5, TRIM6-TRIM34, PTPRH, ZKSCAN3, H3C7, PRR20E, H2BC4, RNF141, FAM25G, UNC13A, OR1S1, PPIL2, SLPI, DDTL, OR8B2, SLFN13, ARMCX5-GPRASP2, KLK4, WFDC5, SMC6, H2AC11, OR8I2,
AKR1C4, MAN2B1, WDR83, SPSB4, XRCC4, ALPP, RBMY1D, NXPE2, LSM3, XPC, MSS51, LCE2B, OR4F21, OR4F16, OR4F29, USP17L3, SLC6A4, SLC30A8, NUDT13, GCNT2, PDPK1, MMP1, DDB2, PTCHD4, MPZ,
ENOX2, MIPEP, DENND2B, AKIP1, OR8B3, TYROBP, ZNF121, ALDH16A1, PIAS4, FABP4, PTPRE, ATG4D, PLPPR2, KLHL29, GPX5, PIGU, WNT5A, SYT8, KBTBD2, KIAA0586, AFDN, INSYN2B, WDR3, RAP1GAP, NHLRC1,
COL17A1, LY75-CD302, SCAND3, EML2, JARID2, IL34, GPR15LG, ST20-MTHFS, RABL2A, UGT2B17, LRRC71, NCOA7, ZFP92, DRGX, CPB1, COMT, TXNRD2, CMSS1, ELANE, SLAIN2, SPEF1, NCBP2L, B3GALT4, EIF2AK3, SLC4A1AP,
SUPT7L, AZIN2, AP2B1, SH3BGRL, PCDHB4, HOOK2, TELO2, RABGGTB, HSH2D, SBF1, HSPA5, ROBO2, LRRC8E, POLR2J3, OR51A7, OR6K3, ADGRG7, AMY2B, IL32, SIRPA, OR5D14, MYO1F, SLC22A1, TMEM51, OR8J2,
ZNF555, RNASE7, LCE2D, TAS2R30, PRR23D2, DHX34, NEUROD2, BOLA2B, SYT16, PRSS3, ZNF224, TMEM45B, RPS27A, TAC4, NODAL, SNAPC2, PRAMEF26, TAS2R46, DMAP1, SYCP2L, MRPS34, S100A1, S100A11, ELAPOR1, PMPCB,
RTN4R, HTN3, HTN1, KIRREL1, DCK, DAAM1, STN1, FSHB, HOOK3, GSTT4, MINDY4, SAA2, HSD17B4, ZNF705D, ZNF610, PROC, BUB1B-PAK6, GTF2IRD2B, USP17L8, USP17L2, IARS1, RITA1, DDX59-AS1, KCNN4, FMO4,
HOMER2, PDE4C, SPTY2D1, STMND1, LY6G5B, OSBPL6, DPP7, MSANTD3-TMEFF1, CEP85, SHISAL2B, SLC46A1, DNTT, PCDHGA5, PGK2, GDNF, CPB2, EIF5AL1, MPP2, SLC25A28, VNN1, CFHR1, ZCCHC13, POLK, TXLNA, LINC02560,
P2RY8, KCTD18, TMEM139, ACSM3, ZSCAN32, ERLN, OR2T4, PMF1-BGLAP, ADAM15, ZNF726, ZNF469, NOCT, TMEM254, OR1L8, PSKH2, FASN, CDC42, SLC25A45, SPDYE5, SPDYE21, ACOD1, ICAM4, FGA, S100A7A, NFE2,
NRIP3, PACRGL, PPARG, STEAP1B, EPCIP, ZKSCAN7, VAMP1, PHC3, OASL, KRTAP13-2, CRNKL1, SCGB1A1, ACTG1, TPD52L1, RRS1, C1GALT1C1, CALML3, CD36, GMCL1, KBTBD6, ENPP6, PARD3, TSLIG3C, ERI1, SPADH,
RGSL1, CELSR2, GRAP, TOR1AIP2, SINHCAF, SLC25A31, WNT2B, RNF20, PGAP4, ENC1, CLDN17, BARX2, STK39, PPBP, PMS1, POLR1H, SLC25A21, TEX101, INPP4B, BBS2, HOXC5, ATP6V1H, SBK1, KHNYN, GPR50,
PANK4, H2AC4, GID8, TNFRSF12A, DNAH6, POLR2K, RAB18, MYF5, CA6, GCC2, KCP, CLEC1B, MINDY3, NABP2, TUT1, RDH11, ASZ1, GPD2, CHRM5, GATB, H2BC1, ST3GAL5, CTAGE9, CTAGE8, CTAGE6,
PIWIL1, GRHL3, REXO1, FIS1, PDGFD, PPP1R37, ZNF649, ABLIM3, CHMP7, NT5C1A, DBH, GSTA1, PPEF2, SOSTDC1, AZU1, IL6, CDKN3, SREK1, PLEKHA6, SMIM36, OR2AK2, TAS2R20, IP6K2, TMEM184B, HSD3B2,
SH3BP2, F2R, CCDC3, STAP1, SPMIP4, CST9, GNAI1, ARHGAP15, MGRN1, EIF3F, PARG, OR5AS1, HEATR5A, ZNF211, XRN1, BRWD3, SUPT5H, RPS16, YIPF4, RAB11A, CDKN2A, NRBF2, LMTK2, RBMY1J, RBMY1B,
APH1B, VASH1, KLF18, UGT1A6, OR2L8, CRACDL, DDX18, TRIM64, SLC10A7, TASOR2, WDR7, CCNC, ZNF528, TRIM64B, OCM2, CELA3A, SLAMF8, EPS8L1, PALB2, DCTN5, SLC39A1, OR10A4, RMND5B, CHEK2, FAM117B,
IL18, SSBP4, NPIPB4, NPIPB3, GPR62, PSMD2, ZMYM5, GAS2, BMAL1, TIMM9, STRA8, DDI2, TCP11L2, ASTL, HS6ST2, TEX44, SLC25A10, ZNF622, ISLR2, PNKD, PRDM7, OR51V1, RIMBP3B, FEN1, FADS2,
TMEM258, JAK3, SPATS1, SHLD2, CD177, CCDC91, DNAJC28, TTC24, AFMID, FABP9, TOX4, HSPE1, MZF1, LARS2, LRRN1, HTD2, RPP14, NCR1, CHST12, ZNF80, SLC22A17, TINAGL1, QPCT, EBPL, SMIM10L3,
FAM220A, GDAP2, ZRANB2, GCM1, P2RY6, IBSP, ARHGEF3, PRSS38, CD28, TBX22, AP2S1, LTA4H, UNC13B, MICU1, TP53I13, CDK5RAP2, FEV, GPR119, SPOCK2, LEAP2, RBM44, EP300, TRPM6, DAOA, TBL1XR1,
PMVK, NLRP9, TMEM156, H3-7, H3C13, PMP22, RNF7, BYSL, MED20, TNNT2, RNF123, MAP2K5, ALG9, ASB12, TFDP2, DENND2C, SPAG8, ICE1, UBA5, SUPT20HL2, MRPL43, PMS2, CCDC169-SOHLH2, ITPKB, TSPY10,
TRIM55, ING4, CCHCR1, TCF19, LIMK1, PARP8, DPPA2, NOP10, NUTM1, FSCN3, POMZP3, HLA-DRB3, GNB1L, RTL10, SP9, LFNG, LCE2C, LTC4S, RFNG, NOX5, RTN4, DBI, PDXDC1, RABL2B, CREB1,
TAS2R60, VTCN1, ALOX5AP, TIGD2, FAM13A, CDK12, FNDC9, NOC3L, STON1-GTF2A1L, ATF3, GLRX2, ZNF793, APELA, PDE8B, OCM, MMP23B, RLF, LGMN, ACSL5, IL6R, ACKR1, PARS2, LPXN, ZFP91, CHRD,
NPHP1, PLXNA1, ZNF215, AKR1B10, NCALD, LILRA2, TTC14, ITGA3, SMIM23, GPS1, ZKSCAN4, CSP2, ZACN, ZMAT5, PRSS33, SLA2, SCFD1, AMN, PNN, MUC17, POGK, SARM1, H2AZ2, TRPV2, TMEM35B,
KLHL15, OR8J1, ZBTB38, HECA, UGT2A2, ATG2A, SIGLEC12, CAPN10, RAI1, TNK1, SYNDIG1, RNF138, USP11, IFT172, FAHD2A, RNASEH2A, AADAT, RORA, ABCG1, COL1A2, MYO1A, IGF2BP3, RERGL, MT3, OCRL,
MC2R, POGZ, HADH, MTMR9, LATS2, GUCA1ANB-GUCA1A, PAN3, SERPINB5, SLC16A3, DNPH1, SENP5, PRIMPOL, DEFB123, PTPN1, ANKRD44, GMEB1, B3GALT5, STATH, DRC2, ULBP3, UGGT2, OR9I1, SCN7A, SPATC1, SACK1E,
HDAC6, SMIM9, HIGD1B, ALPG, OR2B2, TAS2R31, KRTAP11-1, DNAJC11, YEATS4, ZNF177, AMOTL1, CD1E, HABP2, SRSF9, LALBA, C1QTNF1, SLC38A3, TPSB2, THRA, HNF1A, PHOX2A, PCDHB16, HOXD13, DYNC1I1, SHLD1,
PRR32, PPP2R5D, RFFL, MOCS2, KRT83, SLC25A5, LIMD1, OR12D3, RPIA, FAM221B, HLA-DMB, ACSS2, MIMS2, BRIX1, CFHR2, MMD, PUS10, PAX3, SLC13A4, BTC, ZNF563, TARS2, CA12, LTB, NSA2,
GFM2, SAMD10, ZFP2, YIPF3, NPB, HNRNPA0, LCE2A, UAP1L1, SPIC, WDR13, HLA-F, SKA1, NDUFS2, RARB, PGF, ACHE, EME2, RPL30, SLC1A3, LIPG, P2RX7, OR5W2, RGS4, IQCF6, NFATC4,
RFC3, S100A7, H2AC19, USP48, ARHGEF7, NMRAL1, GLI2, HNRNPCL1, ZNF395, COX8C, ERGIC3, RGS14, ANKRD42-DT, LAMB4, GJD3, SLC35E3, FIGLA, SPMAP2L, KLF14, OR7A17, TBC1D26, DAND5, GABARAPL1, ZNF575, STK11IP,
COX14, SNRPG, GALR3, TSACC, STS, MUC5AC, SLC25A3, SMIM19, MFAP3L, HNRNPCL4, OR2F2, CYB5B, ADGRE5, PAK1IP1, GLRX3, HIVEP2, IL27, RAB3IL1, KLHL40, MAMSTR, ST6GALNAC1, SERPINB13, GLMN, NCAPG, B3GALT2,
KDM5A, CCDC77, FGFBP3, RETREG2, TBC1D31, SFTPB, CDC42SE2, CFAP276, AFF1, ANKRD55, RPS21-DT, ZNF174, FXYD3, TXK, INTS2, APPL2, CENPI, PRSS50, EIF2D, ERP27, ATP8B4, NPEPL1, FNBP4, MOGAT2, BCAS3,
TTLL1, MIEF2, ACTR5, CFAP100, PSG8, PSMD8, MVP, MPC1L, VPS39, SH3BP1, LIME1, NFRKB, STIP1, MTNR1B, SLFN12L, TBC1D25, CYP27B1, PRDM9, ARHGAP45, TMED3, RBM47, RGS20, NREP, ARR3, CAP1,
PSPC1, AKAP4, TRIM49D2, GGT5, CASP5, ZNF586, SPARC, MLLT10, PGBD4, AGR2, HGH1, PCDHA5, MYCN, TTLL3, ESPNL, CUL5, CARHSP1, PDILT, COL6A5, MRPL24, KCTD11, DUT, SPATA46, JCAD, RFPL4A,
MAP3K4-AS1, NOTCH2NLC, MYH15, FUT9, INSC, SAXO4, ADAMTS10, ZSCAN25, PRAMEF14, PRAMEF13, PKD2L2, GPX4, LGALS9, SSUH2, DBR1, MED12, PTGER1, RDH5, S100A14, OR14A2, FCRL3, CUL1, RPP40, FAM47E-STBD1, GNRH1,
RPL18, SPHK2, KXD1, ZNF577, ATRIP, SLC38A5, LGALS8, RPS7, CDHR5, CFAP68, PMEPA1, PSMB2, HEPACAM2, USP18, BRK1, RNF39, SLCO1B1, NDUFA3, OSCAR, R3HCC1L, GALNT5, LHX6, OPN1MW3, ANGPTL5, OR5B2,
CT45A8, CCDC60, RAMAC, CCNI2, VPS18, VN1R5, MYH3, SRP14, C1QTNF7, ANXA13, COPS3, SLC6A13, TNFAIP6, MELK, SERPINB11, ANKRD37, PPDPFL, AQP8, COQ10A, CADPS, DYNC2LI1, GRXCR1, ZCWPW2, ZNF486, CIP2A,
CGNL1, LNCOG, SPDYE14, PALS1, TMEM143, SYNGR4, PDXP, RHBDD2, GABRP, TEX29, DNPEP, SLC38A12, NAT9
